# PMC10748259__F7

Organism: Homo sapiens
Source: Harmonizome dataset PFOCR Pathway Figure Associations 2024
Set type: pathway
Association: protein-pathway associations extracted from figures in published literature
Measurement: association by literature curation

Involvement of metabolism in viral genome detection (Pathway Figure Optical Character Recognition, )

Genes (12):
CGAS, IRF3, IRF7, MAVS, TBK1, TLR3, TLR7, TLR8, TLR9, TRAF2, TRAF3, TRAF5

Study: PMC10748259
Link: https://pfocr.wikipathways.org/figures/PMC10748259__F7.html
